Relations of Homo sapiens ATP2B4 in MSigDB transcription factor motif sets, through Pathway Commons

ATP2B4 has its expression controlled by ETS2; FOXJ2; GATA4; HOXA4; MAZ; MEF2A; RFX1; SMAD1; VSX1; ZIC1; ZIC3.